proton-transporting V-type ATPase complex
Danio rerio, Gene Ontology annotations

A proton-transporting two-sector ATPase complex that couples ATP hydrolysis to the transport of protons across a concentration gradient. The resulting transmembrane electrochemical potential of H+ is used to drive a variety of (i) secondary active transport systems via H+-dependent symporters and antiporters and (ii) channel-mediated transport systems. The complex comprises a membrane sector (V0) that carries out proton transport and a cytoplasmic compartment sector (V1) that catalyzes ATP hydrolysis. V-type ATPases are found in the membranes of organelles such as vacuoles, endosomes, and lysosomes, and in the plasma membrane.

Identifier: GO:0033176
Synonyms: hydrogen-translocating V-type ATPase complex
Parent terms: is a proton-transporting two-sector ATPase complex; is a cation-transporting ATPase complex; is a ATPase complex
Child terms with annotated genes: vacuolar proton-transporting V-type ATPase complex (16); proton-transporting V-type ATPase, V0 domain (11); proton-transporting V-type ATPase, V1 domain (7); plasma membrane proton-transporting V-type ATPase complex (1)
Aspect: cellular component
Evidence codes: IBA biological aspect of ancestor

Genes annotated directly (3):
- atp6ap1a (ATPase H+ transporting accessory protein 1a): part of, IBA
- atp6ap1b (ATPase H+ transporting accessory protein 1b): part of, IBA
- atp6ap1lb (ATPase H+ transporting accessory protein 1 like b): part of, IBA

Further genes annotated to more specific terms (19):
atp6v0a1a atp6v0a1b atp6v0a2a atp6v0b atp6v0ca atp6v0d1 atp6v0e1 atp6v1ab atp6v1c1a atp6v1c1b atp6v1c2 atp6v1e1a atp6v1g1 atp6v1h rnaseka rnasekb si:ch73-173p19.2 tcirg1a vma22
